Organism: Saccharomyces cerevisiae S288C
Source: Gene Ontology annotations
Aspect: biological process
Evidence codes: IEA electronic annotation

Genes annotated directly (3):
- YGL114W (uncharacterized protein): involved in, IEA
- OPT1 (oligopeptide transporter OPT1): involved in, IEA
- OPT2 (Opt2p): involved in, IEA

Further genes annotated to more specific terms (8):
- DAL5 (allantoate permease)
- GEX1 (glutathione exchanger)
- GEX2 (glutathione exchanger)
- MDL1 (ATP-binding cassette permease MDL1)
- MDL2 (ATP-binding cassette permease MDL2)
- PTR2 (Ptr2p)
- SEO1 (putative permease SEO1)
- STE6 (ATP-binding cassette a-factor transporter STE6)

GO term: oligopeptide transmembrane transport
The process in which an oligopeptide is transported across a membrane. Oligopeptides are molecules that contain a small number (2 to 20) of amino-acid residues connected by peptide linkages.
Identifier: GO:0035672
Synonyms: oligopeptide membrane transport
Parent terms: is a oligopeptide transport; is a transmembrane transport
Child terms with annotated genes: dipeptide transmembrane transport (3); tripeptide transmembrane transport (2); oligopeptide export from mitochondrion (3); oligopeptide import across plasma membrane (1)
